Organism: Drosophila melanogaster
Source: Gene Ontology annotations
Aspect: molecular function
Evidence codes: IBA biological aspect of ancestor; IEA electronic annotation; ISS sequence or structural similarity

Genes annotated directly (3):
- Roe1 (Roe1): enables, IEA; ISS; IBA
- CG7945 (uncharacterized protein): enables, IEA; IBA
- Sil1: enables, ISS; IBA

Genes annotated directly: enables, IBA (4):
Hsp110, CG10973, stv, Grp170

GO term: adenyl-nucleotide exchange factor activity
Binds to and stimulates the hydrolysis and exchange of adenyl nucleotides by other proteins.
Identifier: GO:0000774
Parent terms: is a ATPase regulator activity
